Gene set: FEZF2+ LPO+ Layer 5-6 Glutamatergic Neuron CL0000679
Species: Homo sapiens
Database: Enrichr library Azimuth Cell Types 2021
Set type: marker genes of a cell type
Resource: https://azimuth.hubmapconsortium.org/

Genes (10):
ALCAM, LPO, ZNF385D-AS2, PCED1B, FEZF2, GADL1, FER1L6-AS2, CALCRL, SILC1, MYHAS
